Gene set: Gangrene
Species: Homo sapiens
Database: Enrichr library GeDiPNet 2023
Set type: genes associated with a disease
Resource: http://gedipnet.bicnirrh.res.in/

Genes (49):
- HLA-DPA1 (major histocompatibility complex, class II, DP alpha 1)
- ZBTB16 (zinc finger and BTB domain containing 16)
- HLA-B (major histocompatibility complex, class I, B)
- LIPN (lipase family member N)
- PML (PML nuclear body scaffold)
- ALOX12B (arachidonate 12-lipoxygenase, 12R type)
- STAT3 (signal transducer and activator of transcription 3)
- HLA-DPB1 (major histocompatibility complex, class II, DP beta 1)
- IRF2BP2 (interferon regulatory factor 2 binding protein 2)
- IL12B (interleukin 12B)
- C4A (complement C4A (Chido/Rodgers blood group))
- SULT2B1 (sulfotransferase family 2B member 1)
- CCR1 (C-C motif chemokine receptor 1)
- MEFV (MEFV innate immunity regulator, pyrin)
- CD28 (CD28 molecule)
- STAT5B (signal transducer and activator of transcription 5B)
- RARA (retinoic acid receptor alpha)
- IL10 (interleukin 10)
- TLR4 (toll like receptor 4)
- ALOXE3 (arachidonate epidermal lipoxygenase 3)
- FIP1L1 (factor interacting with PAPOLA and CPSF1)
- MLX (MAX dimerization protein MLX)
- PROS1 (protein S)
- TNFRSF1B (TNF receptor superfamily member 1B)
- PTPN22 (protein tyrosine phosphatase non-receptor type 22)
- ABCA12 (ATP binding cassette subfamily A member 12)
- TBL1XR1 (TBL1X/Y related 1)
- AGXT (alanine--glyoxylate aminotransferase)
- NPM1 (nucleophosmin 1)
- ERAP1 (endoplasmic reticulum aminopeptidase 1)
- NABP1 (nucleic acid binding protein 1)
- STAT4 (signal transducer and activator of transcription 4)
- PRKAR1A (protein kinase cAMP-dependent type I regulatory subunit alpha)
- IL12A-AS1 (IL12A antisense RNA 1)
- CYP4F22 (cytochrome P450 family 4 subfamily F member 22)
- FAS (Fas cell surface death receptor)
- TGM1 (transglutaminase 1)
- PROC (protein C, inactivator of coagulation factors Va and VIIIa)
- BCOR (BCL6 corepressor)
- KIF11 (kinesin family member 11)
- IL23R (interleukin 23 receptor)
- PRTN3 (proteinase 3)
- IL12A (interleukin 12A)
- KLRC4 (killer cell lectin like receptor C4)
- SDR9C7 (short chain dehydrogenase/reductase family 9C member 7)
- NIPAL4 (NIPA like domain containing 4)
- CTLA4 (cytotoxic T-lymphocyte associated protein 4)
- NUMA1 (nuclear mitotic apparatus protein 1)
- UBAC2 (UBA domain containing 2)
